GOBP_REGULATION_OF_EATING_BEHAVIOR
Homo sapiens, MSigDB 2026.2.Hs, GO biological process

regulation of eating behavior

Exact source: GO:1903998

Members (15):
CARTPT, GHRL, GHSR, GNAI1, MC4R, NAPEPLD, NMU, NPSR1, NPY, NPY1R, NPY2R, OPN3, OPRK1, PYY, SLC24A4
